LINC00943
Homo sapiens, Enrichr library lncHUB lncRNA Co-Expression

Set type: genes whose expression correlates most with the named gene across public RNA-seq samples
Resource: https://amp.pharm.mssm.edu/lnchub/

Genes (100):
ACBD7 ADGRB3 ALDOC AMPH ANKS1B APBB1 APC ATP6V1G2 BEND6 BRSK1 BSN CACNG8 CAMK2A CAMKV CDK5R1 CELF5 CHN1 CPNE5 CREG2 CYP46A1 DLG4 DLGAP1 DNAJC6 DNM3 DOK6
ELMOD1 ERC2 FBXL16 GABRA4 GPM6A GRIN1 GRIN2B GRM3 GRM5 HPCAL4 HTR2A JPH3 KCNA2 KCNC1 KCNJ9 KIAA0513 KIF3C KIF5A KIF5C KLC1 LRRC3B MAP1A MAP2 MMD2 MYT1L
NAP1L3 NAPB NCDN NPTXR NRGN NRSN1 NRXN1 OLFM1 OPCML PACSIN1 PDZD4 PHF24 PHYHIP PNMA2 PNMA8C PPP2R2B PRKAR1B PTPN5 RAB6B RAPGEF4 RBFOX1 RTN1 SCN2A SCN2B SEPTIN3
SH3GL2 SLC12A5 SLC17A7 SLC1A2 SLC39A12 SLC4A10 SLC6A7 SLC9A6 SLCO1C1 SMIM43 SNAP25 SNAP91 SNCB STX1B SULT4A1 SV2A SYN1 SYN2 SYNJ1 SYT11 TMEM132B TMEM151B TMOD2 TTC9B VSNL1
